# amino acid metabolic process

Organism: Aspergillus nidulans FGSC A4
Source: Gene Ontology annotations
Aspect: biological process
Evidence codes: IEA electronic annotation

The chemical reactions and pathways involving amino acids, carboxylic acids containing one or more amino groups.

Genes annotated directly: involved in, IEA (27):
ANIA_00477, ANIA_04217, ANIA_10299, ANIA_04012, ANIA_06048, gdhA, ANIA_05820, ANIA_10766, ANIA_03031, ANIA_08181, ANIA_07451, ANIA_05426, ANIA_03830, ANIA_06390, ANIA_00300, ANIA_02091, ANIA_08709, pyrABCN, ANIA_05591, ANIA_03866, ANIA_01993, AN2882, cysD, argB, ANIA_00495,
ANIA_07564, ANIA_11135

Further genes annotated to more specific terms (220):
aarA acoA adi1 agaA ala1 alcA alcR aldA amcA AN10230 ANIA_00046 ANIA_00057 ANIA_00174 ANIA_00200 ANIA_00354 ANIA_00385 ANIA_00401 ANIA_00428 ANIA_00443 ANIA_00490 ANIA_00593 ANIA_00705 ANIA_00717 ANIA_00797 ANIA_00840
ANIA_00865 ANIA_00936 ANIA_01054 ANIA_01074 ANIA_01092 ANIA_01150 ANIA_01198 ANIA_01222 ANIA_01263 ANIA_01271 ANIA_01342 ANIA_01380 ANIA_01446 ANIA_01541 ANIA_01583 ANIA_01585 ANIA_01673 ANIA_01710 ANIA_01726 ANIA_01808 ANIA_01809 ANIA_01858 ANIA_01883 ANIA_01899 ANIA_01913
ANIA_01923 ANIA_02042 ANIA_02150 ANIA_02293 ANIA_02350 ANIA_02410 ANIA_02509 ANIA_02526 ANIA_02723 ANIA_02762 ANIA_02793 ANIA_02914 ANIA_03058 ANIA_03073 ANIA_03239 ANIA_03466 ANIA_03495 ANIA_03591 ANIA_03634 ANIA_03677 ANIA_03702 ANIA_03748 ANIA_03824 ANIA_03829 ANIA_03865
ANIA_03897 ANIA_04050 ANIA_04081 ANIA_04086 ANIA_04323 ANIA_04355 ANIA_04401 ANIA_04430 ANIA_04443 ANIA_04687 ANIA_04688 ANIA_04690 ANIA_04793 ANIA_04820 ANIA_04956 ANIA_05060 ANIA_05068 ANIA_05134 ANIA_05273 ANIA_05444 ANIA_05447 ANIA_05662 ANIA_05701 ANIA_05731 ANIA_05799
ANIA_05817 ANIA_05883 ANIA_05957 ANIA_05959 ANIA_05999 ANIA_06022 ANIA_06025 ANIA_06026 ANIA_06035 ANIA_06075 ANIA_06140 ANIA_06141 ANIA_06253 ANIA_06368 ANIA_06399 ANIA_06403 ANIA_06488 ANIA_06526 ANIA_06648 ANIA_06654 ANIA_06844 ANIA_06866 ANIA_07044 ANIA_07113 ANIA_07140
ANIA_07187 ANIA_07278 ANIA_07315 ANIA_07358 ANIA_07361 ANIA_07387 ANIA_07479 ANIA_07632 ANIA_07876 ANIA_07878 ANIA_08108 ANIA_08121 ANIA_08215 ANIA_08224 ANIA_08511 ANIA_08559 ANIA_08754 ANIA_08800 ANIA_08843 ANIA_08859 ANIA_08866 ANIA_08867 ANIA_09090 ANIA_09108 ANIA_09131
ANIA_09157 ANIA_09277 ANIA_09278 ANIA_09279 ANIA_09317 ANIA_10011 ANIA_10146 ANIA_10195 ANIA_10298 ANIA_10353 ANIA_10393 ANIA_10474 ANIA_10475 ANIA_10599 ANIA_10665 ANIA_10745 ANIA_10797 ANIA_10808 ANIA_10837 ANIA_10863 ANIA_10901 ANIA_11053 ANIA_11110 ANIA_11125 ANIA_11151
ANIA_11221 arg2 argEF aromA BNA1 bna4 bna5-1 bna5-2 cpa-1 cysA cysB cysF dps1 echA erdS fahA gatA gfa1 glnA hcsA his3 hisHF hmgA ilv3 ilv3B
ilv3C leu2A luA lys9 lysA lysB lysF maiA mde1 metE metG mri1 ornA otaA pabaA prnC prnD trpB trpC trpE

Identifier: GO:0006520
Synonyms: cellular amino acid metabolic process; cellular amino acid metabolism
Parent terms: is a primary metabolic process
Child terms with annotated genes: arginine metabolic process (13); aspartate metabolic process (9); glutamate metabolic process (7); amino acid biosynthetic process (91); amino acid catabolic process (88); aromatic amino acid metabolic process (48); branched-chain amino acid metabolic process (34); carnosine metabolic process (2); amino acid activation (35); proteinogenic amino acid metabolic process (174); non-proteinogenic amino acid metabolic process (28)
